NPAS3 (neuronal PAS domain protein 3)
Homo sapiens, ChEA3 tissue library, upper GI

Content: genes co-expressed with the factor in samples of this tissue

Co-expressed genes (300):
MAGEB3, AP000354.2, PCDHB7, AGAP12P, FABP5P11, PCDHB3, RP11-445N18.3, RPL26P34, RP11-158N24.1, OR7E5P, RP11-177C12.4, RPL18AP2, ATP5MC2P3, KARS1P1, LDHBP2, CTD-3214H19.12, TMCO5A, RP11-1084A12.1, RPL17P50, PALM3, RP11-798K23.5, CTC-458A3.1, RARRES2, RPL5P23, RPL31P2,
RP11-281O15.7, ZNF286B, RPL26P3, INSYN2A, RPL23P2, CTD-3131K8.1, MN1, RP11-1046B16.1, SLITRK5, CTD-2410N18.1, DIMT1, RP11-466F5.3, CICP7, GTF2H2B, CPXM1, COL21A1, TATDN1P1, HMGB3P17, RP11-715I4.1, TERF1, OR7E21P, KATNA1, TCEAL9, DHFR2, SLC38A7,
RP3-507I15.1, CTCFL, CRISPLD1, RERG, RP11-546B8.5, AKNAD1, LTBP4, ARGFXP2, FBXL7, SLC5A2, CEP164P1, RP11-347C18.1, RPL22P11, PRRG1, HSD17B14, ZNF404, NKAIN4, MED20, PDE7B, CYP2E1, ASNSD1, SLC25A45, PGM5P2, FAUP1, ZNF254,
PPP4R1L, SUB1, PLAG1, TCF7L1, OR8B1P, XPNPEP2, ASB14, SFMBT1, ZNF677, CETN4P, RP11-446P9.1, TRIL, FFAR1, AL353662.1, GINM1, RCCD1, PARP16, SMIM45, PCDHGB4, KCNJ14, RP11-832N8.1, SGSM1, TMEM126A, FTH1P5, RPL37AP1,
RP11-745O10.4, HMGB1P24, TMA7, MRPS18C, RBM20, PLIN1, ST8SIA4, RPL30, MTRNR2L12, RPL12P1, LANCL2, COPRS, HMGN1, TRIM9, CYB5R5, NOP56P3, ABI3BP, HSPB6, LITAF, PPIC, PCDHB12, RP11-3K24.1, CCDC175, IL11RA, AHI1,
ANKRD31, AFF2, LRRN1, SLC12A8, RNF7, EEA1, NAPEPLD, FBXL20, AC145212.1, NECAP2, ARIH2OS, FBLN1, ADAM33, CTC-232P5.4, COL5A1, PURG, LRRC10, NOC2LP1, HECW1, TPGS1, TCTN1, TRA2A, DSC1, CYP1A2, ARX,
RSPO2, CNKSR3, PLPP3, PKN2, EMX2, FOXF1, RP11-566K19.8, RPS25, FMNL3, PRDM6, PWP1, BBS12, FAM204A, DACH1, HSP90AA5P, HSD17B7, RPL36P16, CWC25, MEX3D, CPQ, SUCLG2, CACNA1F, MT-CO3, C16orf54, AC007906.1,
RAB34, ZC3H7A, GNB4, TP53, AC145212.2, ZNF626, RP11-466H18.1, MAGEH1, APELA, APCDD1, NTF3, PARP4P2, SENP5, RPL24, PCOLCE, ARL13B, EMP3, RPL26, MOCS1, ZNF414, KLHDC3, ZDHHC22, LIN54, HSD17B7P2, POGZ,
CAMLG, SDK2, CCDC8, HHIP, ADAMTSL1, CCDC74BP1, RP11-632C17__A.1, ASIC3, POLR2G, SLC25A48, IFNGR2, CRLF3, JUND, TMEM116, BRS3, REX1BD, NAA40, METTL8, CLEC11A, NT5C3B, SCD5, SAMD3, RP11-81A1.3, GASK1B, PIK3C3,
RP11-844P9.2, CKLF-CMTM1, RPS6P25, APH1B, CTD-2073O6.1, CRYZL1, MTRFR, MYO15A, PDGFRA, ENDOV, CFDP1, CDK20, GDF11, METTL21A, RP11-532L16.1, RPL10P15, RP11-21G15.1, COLEC12, RPS19P1, CCDC59, TRAPPC2, ETFBKMT, MBD5, RPS4XP7, AC016894.1,
PDGFD, TGFB3, PLEKHG2, ZBED3, OPRD1, CLDN11, RP11-208P4.1, RBM26, C15orf40, SLC5A10, SRPX, FARS2, AC016691.2, CTD-2521M24.4, RP11-328J14.2, SERP2, ZDHHC15, ESF1, RASA3, RPL10P1, SDCBPP2, POLR2J, RIPPLY3, C3P1, GADL1,
SDHAP3, IRF5P1, SEC63P1, TUBE1, RPLP0P2, RP11-229M1.2, RP11-482L11.1, NR2F1, ITGAX, RPL13AP2, NACA4P, PDCD6IPP2, EDNRA, PRICKLE1, ZNF891, PIGH, PXK, RP11-452N17.1, NME4, U2AF1L4, METTL5, PCDHB16, PLAC9, SAMD11, ZNF554
